SNX1 (Homo sapiens): relations recorded in curated interaction databases

SNX1 interacts with ACVR1B (BioGRID/HPRD) [PMID 11279102]; ACVR2B (BioGRID/HPRD) [PMID 11279102]; AGTRAP (IntAct/BioGRID) [PMID 25416956]; ALDH1B1 (BioGRID) [PMID 35831314]; ANKFY1 (BioGRID) [PMID 35831314]; APP (BioGRID) [PMID 21832049]; ARF3 (BioGRID) [PMID 35844135]; ARF6 (BioGRID) [PMID 35844135]; ARFIP2 (BioGRID) [PMID 21988832]; ARL14 (BioGRID) [PMID 35844135]; ARL6IP1 (IntAct/BioGRID) [PMID 21516116, 25416956]; ARMC12 (IntAct/BioGRID) [PMID 32296183]; ARMC5 (BioGRID) [PMID 35687106]; ATF2 (BIND) [PMID 15546613]; ATG7 (BioGRID) [PMID 22863883]; ATG9A (BioGRID) [PMID 34369648]; ATP6V1C1 (BioGRID) [PMID 22863883]; ATXN7 (BioGRID) [PMID 21078624]; AXL (BioGRID) [PMID 35022314]; BAG2 (BioGRID) [PMID 33961781]; BCAP31 (BioGRID) [PMID 31588230]; BEND3 (BioGRID) [PMID 33961781]; BIN3 (IntAct/BioGRID) [PMID 26186194, 28514442, 33961781]; BMP6 (BioGRID) [PMID 33961781]; C1orf87 (IntAct/BioGRID) [PMID 28514442, 33961781].
SNX1 interacts with CABCOCO1 (BioGRID) [PMID 33961781]; CCDC102B (IntAct/BioGRID) [PMID 28514442]; CCDC148 (BioGRID) [PMID 32296183]; CCDC88A (BioGRID) [PMID 15882442]; CCNL2 (IntAct/BioGRID) [PMID 26186194, 28514442, 33961781]; CDH1 (BioGRID) [PMID 25468996]; CFTR (IntAct) [PMID 36012204]; CHRNG (IntAct/BioGRID) [PMID 32296183]; CMTM4 (IntAct/BioGRID) [PMID 32296183]; CMTM5 (IntAct/BioGRID) [PMID 21516116, 25416956, 32296183]; COQ3 (IntAct/BioGRID) [PMID 32296183]; CREB1 (BIND) [PMID 15688015]; CTTN (BioGRID) [PMID 22863883]; DCTN1 (DIP/BioGRID) [PMID 23524952, 35831314]; DEFB136 (BioGRID) [PMID 33961781]; DERL2 (BioGRID) [PMID 33961781]; DLD (IntAct/BioGRID) [PMID 29128334]; DLGAP4 (BioGRID) [PMID 33961781]; DNAJB11 (BioGRID) [PMID 35271311]; DNAJB6 (BioGRID) [PMID 33961781]; DNAJC13 (BioGRID) [PMID 19874558]; DNM3 (IntAct/BioGRID) [PMID 26186194, 28514442, 33961781]; E2F1 (BIND) [PMID 11799066, 11799067]; E2F4 (BIND) [PMID 11799066, 11799067, 15525513, 15782160]; EFTUD2 (BioGRID) [PMID 28515276].
SNX1 interacts with EGFR (DIP/BioGRID/HPRD) [PMID 8638121, 9819414]; EIF4B (BioGRID) [PMID 35831314]; ENO1 (IntAct/BioGRID) [PMID 30021884]; EP300 (BioGRID) [PMID 33742100]; F2R (BioGRID/HPRD) [PMID 12058063]; FAM200A (BioGRID) [PMID 33961781]; FAM25A (BioGRID) [PMID 32296183]; FAM25C (IntAct/BioGRID) [PMID 32296183]; FAM25G (BioGRID) [PMID 32296183]; FAM90A1 (IntAct/BioGRID) [PMID 26186194, 28514442, 33961781]; FAS (BioGRID) [PMID 34917906]; FGFR1 (IntAct/BioGRID) [PMID 35384245]; FHIP1A (IntAct/BioGRID) [PMID 34882091]; FHIP1B (IntAct/BioGRID) [PMID 34882091]; FKBP7 (IntAct/BioGRID) [PMID 32296183]; FUNDC1 (IntAct/BioGRID) [PMID 25416956]; FXR2 (IntAct/BioGRID) [PMID 28514442, 33961781]; GAGE1 (BioGRID) [PMID 33961781]; GARS1 (BioGRID) [PMID 22863883]; GBF1 (BioGRID) [PMID 31519766]; GNAO1 (BioGRID) [PMID 33961781]; GNAT2 (BioGRID) [PMID 26186194]; GPX7 (IntAct/BioGRID) [PMID 28514442, 33961781]; GSPT1 (BioGRID) [PMID 26344197]; GSPT2 (BioGRID) [PMID 22863883].
SNX1 interacts with GTF2I (BioGRID) [PMID 35831314]; HCCS (IntAct/BioGRID) [PMID 32296183]; HCLS1 (IntAct/BioGRID) [PMID 28514442, 33961781]; HGS (BioGRID/HPRD) [PMID 11110793, 19874558]; HNF4A (BIND) [PMID 14988562]; HNRNPC (BioGRID) [PMID 35831314]; HSPA1A (BioGRID) [PMID 32687490]; HSPA1B (BioGRID) [PMID 32687490]; HSPA2 (BioGRID) [PMID 33961781]; HSPA7 (BioGRID) [PMID 32687490]; HSPA8 (BioGRID) [PMID 33961781]; HYOU1 (BioGRID) [PMID 33961781]; IGF1R (IntAct/BioGRID) [PMID 35384245]; IGFBPL1 (BioGRID) [PMID 33961781]; IGH (BioGRID) [PMID 33961781]; INSR (BioGRID/HPRD) [PMID 9819414]; JUN (BIND/IntAct) [PMID 15546613, 15688015, 25609649]; JUND (BIND) [PMID 15688015]; KCNK3 (IntAct) [PMID 36012204]; KCTD10 (BioGRID) [PMID 31280863]; KLHL1 (BioGRID) [PMID 33961781]; KLHL10 (IntAct/BioGRID) [PMID 28514442, 33961781]; LAMP1 (IntAct/BioGRID) [PMID 29568061]; LAMP2 (BioGRID) [PMID 34079125]; LAMP3 (BioGRID) [PMID 34079125].
SNX1 interacts with LAMTOR1 (BioGRID) [PMID 34079125]; LEPR (BioGRID/HPRD) [PMID 9819414]; LIME1 (IntAct/BioGRID) [PMID 32296183]; LRRC61 (BioGRID) [PMID 33957083, 33961781]; LSM2 (BioGRID) [PMID 26344197]; MAT2B (BioGRID) [PMID 22863883]; MCM2 (BioGRID) [PMID 25963833]; MECP2 (BioGRID) [PMID 35271311]; MED4 (IntAct/BioGRID) [PMID 25281560]; MLX (IntAct/BioGRID) [PMID 28514442, 33961781]; MOV10 (BioGRID) [PMID 22658674]; MPC2 (IntAct/BioGRID) [PMID 32296183]; MRPL42 (BioGRID) [PMID 33961781]; NAA40 (BioGRID) [PMID 33916271]; NASP (BioGRID) [PMID 22863883]; NCKIPSD (IntAct) [PMID 35016035]; NRBP1 (BioGRID) [PMID 33961781]; NRIP1 (IntAct) [PMID 35914814]; NTNG1 (BioGRID) [PMID 33961781]; NTRK1 (BioGRID) [PMID 25921289]; NXF1 (BioGRID) [PMID 22658674]; ODAD1 (BioGRID) [PMID 33961781]; OGA (BioGRID) [PMID 35831314]; PAMR1 (BioGRID) [PMID 33961781]; PCNA (IntAct) [PMID 26030842].
SNX1 interacts with PDGFRB (BioGRID/HPRD) [PMID 9819414]; PHKG2 (BioGRID) [PMID 35271311]; PHLPP1 (BioGRID) [PMID 33397691]; PLEKHA4 (BioGRID) [PMID 31091453]; PLIN3 (IntAct/BioGRID) [PMID 32296183]; POLR2A (BIND) [PMID 15899964]; POTEB3 (IntAct/BioGRID) [PMID 28514442]; PPP1CB (BioGRID) [PMID 35831314]; PPP2R5D (BioGRID) [PMID 35831314]; PPP3CA (BioGRID) [PMID 35831314]; PRKCD (BioGRID) [PMID 35831314]; PRKN (BioGRID) [PMID 35256949, 35509820]; PRUNE2 (BioGRID) [PMID 33961781]; PSMB1 (BioGRID) [PMID 35831314]; RAB11A (BioGRID) [PMID 37232246]; RAB25 (BioGRID) [PMID 37232246]; RAB4A (BioGRID) [PMID 34079125, 37232246]; RAB5A (BioGRID) [PMID 34079125]; RAB7A (BioGRID) [PMID 34432599, 35831314]; RAB9A (BioGRID) [PMID 34079125]; RABAC1 (IntAct/BioGRID) [PMID 25416956]; RAD50 (BioGRID) [PMID 35831314]; RBL2 (BIND) [PMID 15525513]; REEP5 (IntAct/BioGRID) [PMID 32296183]; REEP6 (IntAct/BioGRID) [PMID 21516116, 21988832, 25416956, 32296183].
SNX1 interacts with RHEX (IntAct/BioGRID) [PMID 32296183]; RHOA (BioGRID) [PMID 31871319]; RIGI (BioGRID) [PMID 32513696]; RTN3 (IntAct/BioGRID) [PMID 25416956]; RTN4 (IntAct/BioGRID) [PMID 25416956, 26344197]; RUVBL2 (BioGRID) [PMID 26344197]; SASH1 (BioGRID) [PMID 30480076]; SDCBP (IntAct/BioGRID) [PMID 32296183]; SDF2L1 (BioGRID) [PMID 35271311]; SDR16C5 (IntAct/BioGRID) [PMID 32296183]; SFT2D1 (IntAct/BioGRID) [PMID 32296183]; SH3GLB1 (IntAct/BioGRID) [PMID 32296183]; SHMT2 (BioGRID) [PMID 22863883]; SLC12A3 (BioGRID) [PMID 33961781]; SLC35F2 (IntAct/BioGRID) [PMID 28514442, 33961781]; SLK (BioGRID) [PMID 35831314]; SMYD2 (BioGRID) [PMID 26344197]; SNX2 (IntAct/BioGRID/HPRD) [PMID 9819414, 11102511, 28514442, 33961781, 35271311, 35831314]; SNX27 (BioGRID) [PMID 34315543, 35831314]; SNX3 (BioGRID) [PMID 35831314]; SNX32 (IntAct/BioGRID) [PMID 21516116, 25416956, 28514442, 32296183, 33961781]; SNX4 (BioGRID) [PMID 35831314]; SNX5 (IntAct/BioGRID) [PMID 23085988, 26344197, 28514442, 33961781, 35271311, 35696571 and 1 more]; SNX6 (IntAct/DIP/BioGRID/HPRD) [PMID 11279102, 21988832, 22939629, 23524952, 26118995, 26344197 and 5 more]; SNX8 (IntAct) [PMID 23085988].
SNX1 interacts with SPANXB1 (BioGRID) [PMID 33961781]; SPANXN4 (BioGRID) [PMID 33961781]; STAC2 (BioGRID) [PMID 33961781]; STAM (IntAct/BioGRID) [PMID 28514442, 33961781]; STAT1 (BioGRID) [PMID 22863883]; STX7 (BioGRID) [PMID 34079125]; SYNGR1 (IntAct/BioGRID) [PMID 32296183]; SYP (IntAct/BioGRID) [PMID 32296183]; TAF1 (BIND) [PMID 12808131, 15899964, 15988478]; TAX1BP1 (BioGRID) [PMID 33545068]; TBC1D5 (BioGRID) [PMID 35831314]; TEX101 (IntAct/BioGRID) [PMID 30097533]; TGOLN2 (IntAct/BioGRID) [PMID 29568061]; TIPARP (BioGRID) [PMID 35439318]; TK1 (IntAct/BioGRID) [PMID 21900206]; TMEM239 (IntAct/BioGRID) [PMID 32296183]; TMEM87A (IntAct/BioGRID) [PMID 28514442, 33961781]; TMOD1 (IntAct/BioGRID) [PMID 26186194, 28514442, 33961781]; TRIM67 (BioGRID) [PMID 36215168]; UFD1 (IntAct/BioGRID) [PMID 21900206]; UGDH (BioGRID) [PMID 22863883]; USP48 (BioGRID) [PMID 35831314]; VPS26A (IntAct/BioGRID/HPRD) [PMID 11102511, 26344197, 35831314]; VPS26B (BioGRID) [PMID 26344197, 35831314]; VPS29 (IntAct/BioGRID/HPRD) [PMID 11102511, 26344197, 35831314].
SNX1 interacts with VPS35 (IntAct/BioGRID/HPRD) [PMID 11102511, 26344197, 35831314]; WASHC1 (IntAct) [PMID 20923837]; WASHC3 (BioGRID) [PMID 33961781]; WASHC5 (IntAct) [PMID 20923837, 28514442]; WDFY1 (BioGRID) [PMID 26344197]; WIF1 (BioGRID) [PMID 33961781]; ZBTB18 (BioGRID) [PMID 33961781]; ZBTB3 (BioGRID) [PMID 33961781]; ZDHHC18 (BioGRID) [PMID 30658672]; ZDHHC23 (BioGRID) [PMID 30658672]; ZNF397 (IntAct/BioGRID) [PMID 26186194, 28514442, 33961781]; ZRANB1 (BioGRID) [PMID 33853758, 35944360].
SNX1 is in a complex with EGFR (CORUM) [PMID 9819414]; INSR (CORUM) [PMID 9819414]; LEPR (CORUM) [PMID 9819414]; PDGFRA (CORUM) [PMID 9819414]; SNX2 (CORUM) [PMID 9819414, 11102511, 16732284]; SNX4 (CORUM) [PMID 9819414]; SNX6 (CORUM) [PMID 17148574]; TFRC (CORUM) [PMID 9819414]; VPS26A (CORUM) [PMID 11102511, 16732284]; VPS26B (CORUM) [PMID 11102511]; VPS29 (CORUM) [PMID 11102511, 16732284]; VPS35 (CORUM) [PMID 11102511, 16732284].